# LYMPHOCYTE PERCENTAGE OF WHITE CELLS

Organism: Homo sapiens
Source: Enrichr library GWAS Catalog 2025
Set type: genes mapped to variants associated with a trait
Resource: https://www.ebi.ac.uk/gwas

Genes (345):
ABCA7, ABO, ACKR1, ACKR2, ACOXL, ACTA2, ADAMTS13, ADAP1, ADCY5, ADCY9, ADGRL4, ADRB2, ANK1, ANP32E, ANTXR2, AOC1, AP1M2, APOLD1, ARHGAP15, ARHGAP25, ARHGAP45, ARHGEF3, ARID5B, ARK2N, ARRB2,
ARRDC2, ASB3, ATF7, ATP13A1, ATP5MF, ATP5MF-PTCD1, ATXN1, ATXN2, BACH2, BAIAP2L1, BCL2, BCL2L13, BEND3, BEND7, BNIP3L, BORCS5, BRI3, CA11, CACNA1S, CALR3, CAMK4, CAV1, CBFA2T3, CCDC125, CCR7,
CCRL2, CD226, CD244, CD69, CDA, CDK13, CDK6, CDKN2A, CDKN2D, CEBPD, CFAP61, CHD7, CHSY1, CLEC4M, CMC1, CMIP, CNR2, COQ8A, COX19, CPSF4, CREB5, CRK, CRLF3, CROCC, CSF1R,
CSF3, CSF3R, CTSS, CX3CR1, CXCL2, CXCL6, CXCR1, CXCR2, CYP19A1, CYRIB, DAGLB, DAP, DCPS, DDB2, DENND1B, DENND2D, DNAI4, DNMT3A, DNMT3B, DOCK5, DPAGT1, DTHD1, EBF1, EHD3, EHD4,
ELF1, ELL, ELMO1, EPS15L1, ERG, ERH, ETS1, FADS2, FAF1, FAM220A, FAM241A, FAM53B, FCRLA, FKBP5, FLACC1, FLT3, FOXP1, FUT7, GAB3, GATA2, GATA3, GBF1, GFI1B, GIMAP7, GJB7,
GLIS3, GLMN, GMIP, GNAI2, GPR75-ASB3, GRK5, GSDMA, GTF3C1, HDAC7, HELZ, HELZ2, HIVEP1, HLA-DMA, HLA-DPA1, HLA-DQA1, HLA-DQB1, HNF4A, HNRNPH1, HORMAD2, HS6ST1, ICAM5, IFI16, IFITM2, IFNA2, IKBKE,
IKZF1, IKZF3, IL17RA, IL18RAP, IL1RN, IL27RA, IL2RA, IL7, IL7R, IQGAP1, IRAK1, IRF4, IRF8, ITGA4, ITGAL, ITPKA, JAZF1, JMJD1C, JPH2, KANSL1, KCNE4, KCTD2, KDELR2, KDM2B, KDM4B,
KLF12, KLF2, KLF3, KLF5, KRI1, LDLRAD3, LEPR, LIM2, LIN54, LIPA, LMBR1, LMTK1, LNPEP, LTA, LTK, LY75, LY75-CD302, LY9, MACROH2A1, MAPRE3, MARK4, MEF2C, MFSD2B, MIER1, MINK1,
MORF4L2, MOSPD2, MPO, MRTFA, MS4A6A, MSL2, MXD3, MYB, NARS2, NBN, NCLN, NDFIP1, NFATC1, NFKB1, NLRC5, NPAT, NR1H3, NR1I2, NR3C1, NR3C2, OR10Z1, PALD1, PBX4, PEBP4, PEX7,
PHF23, PIGL, PIK3AP1, PIK3R3, PIP4K2A, PLAGL1, PLAUR, PLCB1, PLCB3, PLCL2, PLPP3, POU2AF1, PPIL6, PPP1R14B, PRDM16, PREX1, PRKAB1, PRKAG3, PRKD3, PSMD3, PTBP1, PTCD1, PTEN, PTPN1, PTPRC,
RAB30, RAP1GAP2, RASA3, RBMS1, RBPMS, RCBTB1, RCL1, RETREG2, RHOG, RIN3, RIPOR2, RSPO3, RUNX2, S1PR1, S1PR4, SACK1E, SAE1, SAMD12, SBNO2, SCML4, SEPTIN9, SETD2, SIRPB1, SIRT3, SKAP2,
SLC12A1, SLC2A1, SLC47A1, SLC4A1, SLC8A1, SLC9A7, SNAPC4, SOX7, SP140, SP140L, SPAG1, SPEF1, SPHK2, SPTA1, STAT2, STAT5B, STK11, STXBP5, STXBP6, TADA2B, TAF8, TBC1D1, TBC1D14, TBC1D8, TEF,
TENT4B, TENT5A, TERT, TET2, THADA, TLE4, TMEM106C, TNFAIP8, TNFRSF10D, TNFRSF13B, TNFRSF1A, TNIK, TNIP1, TRAF1, TRAF3, TRMT1, TSPAN32, TSPOAP1, TTC28, TTC39A, TYK2, UBE2L3, UBE2O, UBR5, UBXN2A,
ULK3, UMODL1, VCAM1, VLDLR, VPS16, VSIR, VSTM4, WIPI1, YDJC, ZBTB25, ZBTB38, ZFP36L2, ZGPAT, ZMIZ1, ZNF366, ZNF710, ZNF778, ZNF800, ZNF831, ZNRF3
